regulation of protein transport (GO:0051223)
Rattus norvegicus, miEAA, GO Annotations indirect mature

microRNAs (2):
- rno-miR-151-5p
- rno-miR-672-5p
